# Cyclophosphamide

Organism: Homo sapiens
Source: Harmonizome dataset CTD Gene-Chemical Interactions
Set type: chemical
Association: gene-chemical associations by manual literature curation
Measurement: association by literature curation

A phosphorodiamide that is 1,3,2-oxazaphosphinan-2-amine 2-oxide substituted by two 2-chloroethyl groups at the amino nitrogen atom. (Chemical Entities of Biological Interest Ontology, CHEBI_4027)

Genes (175):
KDM1A, TAC1, EGFR, ALAD, CXCR4, DCN, GAS2, THBS1, CAT, IL18, VIP, SORD, CYP3A4, CCL2, RPS6KA2, CREB1, KDR, IL6, CLDN4, CYP2D6, AFP, CCIN, CRHR2, ABCB1, CYP3A5,
ALDH1A1, CHRM5, NFE2L2, SGCE, CYP1A2, FNDC3B, MAPK1, MAPK7, AGL, SLC22A5, NTRK1, ADCYAP1, CREM, MIF, CYP2B6, CTSD, GALC, IL10, BDH1, EDN1, FAS, MXI1, NR1I2, TMEFF1, TJP1,
MAGED4B, GPX4, CYP1A1, NTRK2, CX3CL1, AKT1, TGFB1, HNRNPK, TNNI3, GAL, PON1, CASP3, EGR1, MAPK8, REG3G, STAT3, IL1A, ABCC1, GSTM1, FOS, ABCG2, POR, FKBP1B, ERBB2, PRSS3,
CXCL12, CSF2, GSTP1, EPO, ELOVL2, NOS3, CYP2C19, CXCL10, HMOX1, SALL1, TOP2A, NR1I3, S100P, NOS2, NID1, KLF5, CASP8, POMC, MPC2, MYH10, BLVRB, MAPK9, DRD2, GAP43, ADM,
F2RL2, PCNA, IL2, HSPA2, ALDH3A1, F2RL1, GSTA1, GUSB, CRH, PARP1, OPN3, NQO1, UPK3A, PTGS2, CFI, FSHB, IL15, GSR, IL4, ICA1, SPP1, SOAT1, UPK2, CXCL1, IL23A,
TPM1, MAGED1, TRPA1, DDIT4, IL5, NGFR, TXNRD1, PTGER4, ZIC1, HSPA1A, RTEL1, BCL2, RELA, HSPA8, IFNG, CXCL9, LDHB, MAPK3, DNMT1, CASP9, MGMT, DNAJB6, CXCL11, NGF, TP53,
TNF, IGF2BP3, HCRT, IL1B, REV1, MPO, HPRT1, COCH, CYP2C9, PSMA5, NPPB, VEGFA, ICAM1, CX3CR1, PTGER1, TYMP, F2RL3, DRD1, GLS, IGFBP3, TACR1, BCHE, HOXA1, LHB, LMNB1

Link: http://ctdbase.org/detail.go?type=chem&acc=D003520
